# spindle pole centrosome

Organism: Mus musculus
Source: Gene Ontology annotations
Aspect: cellular component
Evidence codes: IBA biological aspect of ancestor; IDA direct assay; IEA electronic annotation; ISO sequence orthology; ISS sequence or structural similarity

A centrosome from which one pole of a mitotic or meiotic spindle is organized.

Genes annotated directly (18):
- Abraxas2 (BRISC complex subunit): colocalizes with, ISS; ISO
- Aurka (aurora kinase A): located in, ISO
- Bnip2 (BCL2/adenovirus E1B interacting protein 2): located in, IDA (part of blastoderm cell) PMID:19117032
- Cep250 (centrosomal protein 250): located in, IDA (part of blastoderm cell) PMID:19117032
- Dlgap5 (DLG associated protein 5): is active in, IBA | located in, ISS; ISO
- Emd (emerin): colocalizes with, IEA; ISO
- Kifc1 (kinesin family member C1): located in, IDA PMID:16638812
- Misp (mitotic spindle positioning): located in, ISS; IEA; ISO
- Nde1 (nudE neurodevelopment protein 1): located in, IDA PMID:15473967
- Npm1 (nucleophosmin 1): located in, IEA; ISO
- Nsfl1c (NSFL1 (p97) cofactor (p47)): located in, ISO
- Nubp2 (nucleotide binding protein 2): located in, IDA PMID:16638812
- Numa1 (nuclear mitotic apparatus protein 1): located in, ISS; IEA; ISO
- Rock2 (Rho-associated coiled-coil containing protein kinase 2): located in, IDA PMID:17015463
- Spout1 (SPOUT domain containing methyltransferase 1): is active in, IBA | located in, ISS; IEA; ISO
- Tbccd1 (TBCC domain containing 1): is active in, IBA | located in, ISS; IEA; ISO
- Tmem201 (transmembrane protein 201): colocalizes with, ISO
- Ubxn2b (UBX domain protein 2B): located in, IDA (existence overlaps mitotic prophase; existence overlaps mitotic metaphase) PMID:23649807

Identifier: GO:0031616
Parent terms: is a centrosome; part of spindle pole
